Relations of Homo sapiens OXCT1 in curated interaction databases, through Pathway Commons

OXCT1 interacts with AADAT (BioGRID) [PMID 31536960]; ACAD9 (BioGRID) [PMID 32877691]; ADGRB3 (IntAct/BioGRID) [PMID 30021884]; ADSS2 (BioGRID) [PMID 22863883]; AGA (BioGRID) [PMID 31536960]; AHNAK (BioGRID) [PMID 26344197]; AIFM1 (BioGRID) [PMID 31536960]; ANXA6 (BioGRID) [PMID 31536960]; ARPC5 (BioGRID) [PMID 35831314]; ATIC (BioGRID) [PMID 22939629]; AUH (BioGRID) [PMID 32877691]; BCL2L14 (IntAct/BioGRID) [PMID 30833792]; BMP2K (IntAct/BioGRID) [PMID 30021884]; BSG (BioGRID) [PMID 34709727]; C11orf58 (BioGRID) [PMID 22863883]; C1QBP (BioGRID) [PMID 27499296]; CBX3 (BioGRID) [PMID 22863883]; CFTR (IntAct) [PMID 36012204]; CHCHD4 (BioGRID) [PMID 31536960]; CLPP (IntAct/BioGRID) [PMID 26058080, 31056398, 32628020]; CMPK1 (BioGRID) [PMID 31536960]; CS (BioGRID) [PMID 31536960, 34079125]; CTTN (BioGRID) [PMID 22939629]; ECHS1 (BioGRID) [PMID 31536960]; EIF4G2 (BioGRID) [PMID 31536960].
OXCT1 interacts with ENO2 (BioGRID) [PMID 31536960]; EPS15 (IntAct/BioGRID) [PMID 28514442, 33961781]; FDXR (BioGRID) [PMID 31536960]; FH (BioGRID) [PMID 26344197, 31536960]; FMC1 (BioGRID) [PMID 27499296]; GATD3 (BioGRID) [PMID 32877691]; GFM1 (BioGRID) [PMID 32877691]; GOT1 (BioGRID) [PMID 31536960]; GRPEL1 (BioGRID) [PMID 31536960]; GSR (BioGRID) [PMID 31536960]; HINT1 (BioGRID) [PMID 26344197]; HSPA8 (BioGRID) [PMID 32687490]; HSPB1 (BioGRID) [PMID 26344197]; HSPD1 (IntAct/BioGRID) [PMID 22863883, 29568061]; IDH1 (BioGRID) [PMID 22863883, 31536960]; IQCB1 (IntAct/BioGRID) [PMID 21565611]; JAZF1 (IntAct) [PMID 35016035]; KIF14 (BioGRID) [PMID 31586073]; KYAT3 (BioGRID) [PMID 31536960]; LINC01554 (BioGRID) [PMID 30809309]; LYPLA1 (BioGRID) [PMID 26344197]; MAPK14 (BioGRID) [PMID 22863883]; MAPT (IntAct) [PMID 32812023, 35063084]; MDH1 (BioGRID) [PMID 26344197]; MDH2 (BioGRID) [PMID 32877691].
OXCT1 interacts with MGST3 (IntAct) [PMID 29568061]; MRM1 (BioGRID) [PMID 29568061]; MTPN (BioGRID) [PMID 22863883]; MTRES1 (BioGRID) [PMID 32877691]; MYC (BioGRID) [PMID 29467282]; MYG1 (BioGRID) [PMID 22863883]; NCL (BioGRID) [PMID 22939629]; NDUFS3 (BioGRID) [PMID 27499296]; NDUFV1 (IntAct/BioGRID) [PMID 24344204]; NME1 (BioGRID) [PMID 22863883]; NTRK1 (BioGRID) [PMID 25921289]; OAT (BioGRID) [PMID 31536960]; OGT (BioGRID) [PMID 32994395]; OXCT2 (IntAct/BioGRID) [PMID 27499296, 28514442, 33961781]; PAK5 (BioGRID) [PMID 27499296]; PDK1 (IntAct/BioGRID) [PMID 29568061]; PEDS1 (BioGRID) [PMID 22939629]; PGD (BioGRID) [PMID 31536960]; PGK1 (BioGRID) [PMID 22939629]; PLAUR (BioGRID) [PMID 22939629]; PLEKHA4 (BioGRID) [PMID 31091453]; PMPCA (BioGRID) [PMID 32877691]; PRDX6 (BioGRID) [PMID 26344197]; PRKN (BioGRID) [PMID 35256949, 35509820]; PRSS35 (BioGRID) [PMID 27499296].
OXCT1 interacts with PSEN1 (IntAct/BioGRID) [PMID 21163940]; PSME1 (BioGRID) [PMID 22939629]; PTMS (BioGRID) [PMID 22863883]; PTPMT1 (BioGRID) [PMID 27499296]; PTPN11 (BioGRID) [PMID 22863883]; RAE1 (BioGRID) [PMID 26344197]; RBBP7 (BioGRID) [PMID 22863883]; RHOG (BioGRID) [PMID 31871319]; S100A16 (BioGRID) [PMID 22939629]; SCAF4 (BioGRID) [PMID 22939629]; SDHA (BioGRID) [PMID 22939629]; SDHAF2 (BioGRID) [PMID 22939629]; SEPTIN11 (BioGRID) [PMID 22939629]; SGSH (BioGRID) [PMID 22939629]; SH3BGRL3 (BioGRID) [PMID 31536960]; SOD1 (BioGRID) [PMID 26344197]; SOX2 (BioGRID) [PMID 34732716]; STXBP1 (BioGRID) [PMID 31536960]; SUCLA2 (BioGRID) [PMID 22939629, 31536960]; SUCLG1 (BioGRID) [PMID 22939629, 31536960]; SUCLG2 (BioGRID) [PMID 31536960]; SVIL (BioGRID) [PMID 22939629]; TALDO1 (BioGRID) [PMID 26344197]; TCOF1 (BioGRID) [PMID 22939629]; TF (BioGRID) [PMID 31536960].
OXCT1 interacts with TFCP2 (IntAct) [PMID 20195357]; THOP1 (BioGRID) [PMID 22863883]; TIMM9 (BioGRID) [PMID 22939629]; TMEM177 (BioGRID) [PMID 22939629]; TMEM9 (BioGRID) [PMID 22939629]; TOR1AIP1 (BioGRID) [PMID 22939629]; TPI1 (BioGRID) [PMID 26344197]; TRAP1 (BioGRID) [PMID 31536960]; TRIM28 (BioGRID) [PMID 29955894]; TRIM67 (BioGRID) [PMID 36215168]; TRMT61B (IntAct/BioGRID) [PMID 29568061]; TSFM (BioGRID) [PMID 32877691]; TXNRD2 (BioGRID) [PMID 31536960]; TYK2 (BioGRID) [PMID 31536960]; UBXN7 (BioGRID) [PMID 22939629]; UCHL1 (BioGRID) [PMID 31536960]; UQCRFS1 (BioGRID) [PMID 22939629]; UQCRFS1P1 (BioGRID) [PMID 22939629]; VAPB (BioGRID) [PMID 22939629]; VMA21 (BioGRID) [PMID 22939629]; WDR1 (BioGRID) [PMID 22863883]; YARS2 (BioGRID) [PMID 31536960]; ZDHHC5 (IntAct) [PMID 31402609].